Loxosceles deserta: curated Gene Ontology annotations
Source: UniProt-GOA
Evidence codes: EXP inferred from experiment

extracellular region (cellular component, GO:0005576)
- P0C2K1 (Dermonecrotic toxin LdSicTox-alpha-1): located in, EXP PMID:11137541
